Gene set: P10.p(WBbt:0006898)
Species: Caenorhabditis elegans
Database: WormEnrichr library Anatomic Associations WormBase 2018
Set type: genes associated with an anatomical structure

Genes (13):
- cki-1 (Cyclin-dependent kinase inhibitor 1)
- egl-17 (uncharacterized protein)
- ddb-1 (DNA damage-binding protein 1)
- nhr-25 (Nuclear hormone receptor family member nhr-25)
- ref-2 (Zinc finger transcription factor ref-2)
- sur-2 (Mediator of RNA polymerase II transcription subunit 23)
- ect-2 (Protein ECT2)
- lin-31 (Protein lin-31)
- ceh-20 (Homeobox protein ceh-20)
- lin-12 (lin-12/Notch intracellular domain)
- lin-17 (Frizzled-4)
- eps-8 (SAM domain-containing protein;SH3 domain-containing protein)
- mab-5 (Homeobox protein mab-5)
